# ZXDB (zinc finger X-linked duplicated B)

Organism: Homo sapiens
Source: ChEA3 tissue library, endocrine glands
Content: genes co-expressed with the factor in samples of this tissue

Co-expressed genes (300):
PIK3CA, KLF11, SLC49A4, PPTC7, BCL2L13, GOLPH3, FRAT1, USP12, NCKAP1, ZNF800, MMGT1, PPP2R5E, SHOC2, LRRC40, BMI1, BBS12, LEMD3, LRRC70, MPDZ, LYSMD3, UPRT, SERPIND1, FOXJ2, ATXN1L, FAM199X,
FEM1B, ZBTB21, PPP4R3B, CAMSAP2, ATP11B, KNOP1P2, MEIS3P1, SERINC1, EXOC8, GBE1, SLC25A31, SLK, ZFP3, NNT, FAM168B, LMTK2, FOXJ3, GUCA1B, MFAP3, PCDHB3, NEK7, ANGPTL3, SEL1L, SLC41A2, NIPA1,
SLC9A6, TBC1D23, ZNF444P1, WDR35, PI4KA, USP24, EGLN1, ARHGAP35, APPL1, AC012513.4, ZFP28, TRAPPC10, METTL24, KRT18P63, SLAIN2, LANCL1, AGFG1, FHIP2A, FRS2, PPP3R1, OXSR1, AFTPH, MSL2, SOS2, NRL,
SYNJ1, FBXL3, CCNT1, IL6ST, DPRXP3, CSTF2T, RP11-582E3.4, DIP2B, TMEM131, USP32, TMEM248, WAC, AUH, LARP1B, POLR2B, GNA13, FOXD4L4, ZNF81, PRRC2B, RNASE7, TPM3P1, CEP350, TLL1, SETP10, PYGO1,
PPP1CB, CLTC, SCYL2, CHIC1, FBXO33, CHUK, TIGD2, PPM1A, ARPP19, SART3, PURB, RAB22A, GZF1, SNX12, PSMD10P1, KLRC2, TASP1, DDHD2, MOAP1, TBK1, LPIN2, EEA1, RP11-110J1.2, AREL1, FBXO3,
MATCAP2, AL356053.1, CTDSP2, TMEM167B, SLC6A10P, AP5M1, ZNF658B, RP11-333E13.2, ACVR1B, EIF4G2, AFG2B, DDX3X, BUB1B-PAK6, KTN1, JAK1, UBA2, DCAF1, TRIO, ATE1, PANK3, RP13-638C3.6, TRMO, MTMR1, TOM1L1, NUAK1,
SETD7, ARHGAP32, HCFC2, CDC42BPB, PIK3R4, AZIN1, USP9X, SI, ZNF142, PICALM, KCNK4, BTAF1, PDCD6IP, ZFYVE1, PPP1R26P4, SLC22A15, DSE, NXT2, EFL1, TMEM185B, SGPP1, TRIM32, RP4-682C21.2, HUS1, BCLAF1,
LRP6, IL1RAPL2, RP11-958N24.1, REPIN1, ATF6, DMRTA1, AAGAB, LMBR1, NOP9, PRPH2, IPO11, CAB39L, SLC38A1, ABHD17B, UBR3, SOCS6, WAPL, RBFOX2, ZBTB44, AKIRIN2, FRYL, HECA, ZBTB18, ZBTB33, SPIRE1,
KRT18P62, RAB3GAP2, C2orf69, CNN3, SMAD4, PNRC1, NANOGP5, XRN2, OR51B6, PHKA1, LUZP1, PCMTD1, RSPH4A, TCF12, ETV3, ZNF443, H1-7, CNOT4, UBQLN1, DYRK1A, PTPN2P1, TMED7, MTMR3, RP11-1166P10.6, VCY,
VCY1B, FAM217A, STAM2, EIF4H, ZBTB10, ARHGEF18, RP11-433C9.3, RP11-436M15.1, PALS1, RP11-261C10.8, TCAF1P1, DNAJB12, MEF2D, OR2AT4, SUMO2P14, ZCCHC2, SKIC3, SON, PPARGC1A, CRK, NPEPPS, KRT8P15, ZNF41, ASS1P2, MED13L,
RAPGEF1, RAB3GAP1, ENOX2, AC000078.5, KRT18P18, ASXL2, RAP2A, RP11-809H16.3, PPP4R1, RHOT1, UBTD2, OR2Z1, PRG2, ZNF263, HIVEP2, LIN28AP1, MBNL2, OOSP2, RP11-1134I14.4, AP000949.1, AP1G1, CCDC6, RP11-1360M22.2, RP3-389A20.5, TCEA1P4,
CNOT1, NCAPGP1, RP11-432M8.5, SECISBP2L, TNPO1, SDHA, TIFA, MMP26, AOX3P, WDFY3, RP11-207F8.1, CHRNA10, ARFGEF2, MTATP6P15, KLF9, PIK3C2A, RBM27, CBLN2, RP11-1110J8.1, PPP2CA, UBE2D1, TMEM168, RP11-1081L13.5, FBXW11, PRAMEF34P
